JAK STAT MolecularVariation 1
Homo sapiens, INOH, ConsensusPathDB

Genes (98):
- CD40LG (CD40 ligand)
- CNTFR (ciliary neurotrophic factor receptor)
- CSF2 (colony stimulating factor 2)
- CSF2RA (colony stimulating factor 2 receptor subunit alpha)
- CSF2RB (colony stimulating factor 2 receptor subunit beta)
- CSF3 (colony stimulating factor 3)
- CSF3R (colony stimulating factor 3 receptor)
- CSH1 (chorionic somatomammotropin hormone 1)
- CXCL8 (C-X-C motif chemokine ligand 8)
- CXCR1 (C-X-C motif chemokine receptor 1)
- CXCR2 (C-X-C motif chemokine receptor 2)
- EPO (erythropoietin)
- EPOR (erythropoietin receptor)
- FASLG (Fas ligand)
- GH1 (growth hormone 1)
- GHR (growth hormone receptor)
- IFNA1 (interferon alpha 1)
- IFNA10 (interferon alpha 10)
- IFNA13 (interferon alpha 13)
- IFNA14 (interferon alpha 14)
- IFNA16 (interferon alpha 16)
- IFNA17 (interferon alpha 17)
- IFNA2 (interferon alpha 2)
- IFNA21 (interferon alpha 21)
- IFNA4 (interferon alpha 4)
- IFNA5 (interferon alpha 5)
- IFNA6 (interferon alpha 6)
- IFNA7 (interferon alpha 7)
- IFNA8 (interferon alpha 8)
- IFNAR1 (interferon alpha and beta receptor subunit 1)
- IFNAR2 (interferon alpha and beta receptor subunit 2)
- IFNB1 (interferon beta 1)
- IFNG (interferon gamma)
- IFNGR1 (interferon gamma receptor 1)
- IFNGR2 (interferon gamma receptor 2)
- IFNW1 (interferon omega 1)
- IL10 (interleukin 10)
- IL10RA (interleukin 10 receptor subunit alpha)
- IL10RB (interleukin 10 receptor subunit beta)
- IL11 (interleukin 11)
- IL12A (interleukin 12A)
- IL12B (interleukin 12B)
- IL12RB1 (interleukin 12 receptor subunit beta 1)
- IL12RB2 (interleukin 12 receptor subunit beta 2)
- IL13 (interleukin 13)
- IL13RA1 (interleukin 13 receptor subunit alpha 1)
- IL13RA2 (interleukin 13 receptor subunit alpha 2)
- IL15 (interleukin 15)
- IL15RA (interleukin 15 receptor subunit alpha)
- IL16 (interleukin 16)
- IL17A (interleukin 17A)
- IL17RA (interleukin 17 receptor A)
- IL18 (interleukin 18)
- IL18R1 (interleukin 18 receptor 1)
- IL1A (interleukin 1 alpha)
- IL1B (interleukin 1 beta)
- IL1R1 (interleukin 1 receptor type 1)
- IL1R2 (interleukin 1 receptor type 2)
- IL1RAP (interleukin 1 receptor accessory protein)
- IL2RA (interleukin 2 receptor subunit alpha)
- IL2RB (interleukin 2 receptor subunit beta)
- IL2RG (interleukin 2 receptor subunit gamma)
- IL3 (interleukin 3)
- IL3RA (interleukin 3 receptor subunit alpha)
- IL4 (interleukin 4)
- IL4R (interleukin 4 receptor)
- IL5 (interleukin 5)
- IL5RA (interleukin 5 receptor subunit alpha)
- IL6 (interleukin 6)
- IL6R (interleukin 6 receptor)
- IL6ST (interleukin 6 cytokine family signal transducer)
- IL7 (interleukin 7)
- IL7R (interleukin 7 receptor)
- IL9 (interleukin 9)
- IL9R (interleukin 9 receptor)
- JAK1 (Janus kinase 1)
- JAK2 (Janus kinase 2)
- JAK3 (Janus kinase 3)
- KITLG (KIT ligand)
- LEPR (leptin receptor)
- LIF (LIF interleukin 6 family cytokine)
- LIFR (LIF receptor subunit alpha)
- LTA (lymphotoxin alpha)
- MPL (MPL proto-oncogene, thrombopoietin receptor)
- OSMR (oncostatin M receptor)
- PRLR (prolactin receptor)
- STAT1 (signal transducer and activator of transcription 1)
- STAT2 (signal transducer and activator of transcription 2)
- STAT3 (signal transducer and activator of transcription 3)
- STAT4 (signal transducer and activator of transcription 4)
- STAT5A (signal transducer and activator of transcription 5A)
- STAT5B (signal transducer and activator of transcription 5B)
- STAT6 (signal transducer and activator of transcription 6)
- THPO (thrombopoietin)
- TNF (tumor necrosis factor)
- TNFSF10 (TNF superfamily member 10)
- TXLNA (taxilin alpha)
- TYK2 (tyrosine kinase 2)
